cholesterol homeostasis
Rattus norvegicus, Gene Ontology annotations

Any process involved in the maintenance of an internal steady state of cholesterol within an organism or cell.

Identifier: GO:0042632
Parent terms: is a sterol homeostasis
Aspect: biological process
Evidence codes: IBA biological aspect of ancestor; IDA direct assay; IEA electronic annotation; IEP expression pattern; IMP mutant phenotype; ISO sequence orthology; ISS sequence or structural similarity

Genes annotated directly (32):
- Lipg (lipase G, endothelial type): involved in, IBA; IEA; ISO
- Tspo (translocator protein): involved in, IMP PMID:29074640
- Npc1 (NPC intracellular cholesterol transporter 1): involved in, IBA; IEA; ISO
- Mttp (microsomal triglyceride transfer protein): acts upstream of or within, ISO | involved in, IEP PMID:14972350; IBA; IEA
- Lipc (lipase C, hepatic type): acts upstream of or within, ISO | involved in, IBA; ISO
- Apob (apolipoprotein B): acts upstream of or within, ISO | involved in, IBA; ISO
- Pcsk9 (proprotein convertase subtilisin/kexin type 9): involved in, IEP PMID:16462892; IEA; ISO
- Nr1h4 (nuclear receptor subfamily 1, group H, member 4): involved in, IDA PMID:19136377; IEP PMID:23117815; IBA; IEA; 1 more
- Apoa2 (apolipoprotein A2): acts upstream of or within, ISO | involved in, IBA; ISO
- Soat1 (sterol O-acyltransferase 1): involved in, IEA; ISS; ISO
- Ldah (lipid droplet associated hydrolase): involved in, ISS; IBA; IEA; ISO
- Pla2g12b (phospholipase A2, group XIIB): acts upstream of or within, ISO | involved in, IBA
- Apoe (apolipoprotein E): acts upstream of or within, ISO | involved in, ISO
- Pcsk5 (proprotein convertase subtilisin/kexin type 5): acts upstream of, ISO
- Lpl (lipoprotein lipase): involved in, IBA; ISO
- Cyp7a1 (cytochrome P450 family 7 subfamily A member 1): involved in, IDA PMID:1694852; IEA; IBA
- Lrp1b (LDL receptor related protein 1B): involved in, IDA PMID:25296178
- Cd24 (CD24 molecule): involved in, ISO; ISS PMID:16390867
- Abcg8 (ATP binding cassette subfamily G member 8): acts upstream of or within, ISO | involved in, IEP PMID:23117815; IBA; IEA; ISO
- Soat2 (sterol O-acyltransferase 2): involved in, IEA
- Lamtor1l1 (late endosomal/lysosomal adaptor, MAPK and MTOR activator 1 like 1): involved in, IEA; ISS; ISO
- Apoc3 (apolipoprotein C3): involved in, IBA; ISO
- Angptl3 (angiopoietin-like 3): involved in, IBA; IEA; ISO
- Ephx2 (epoxide hydrolase 2): involved in, IBA; ISO
- Ldlr (low density lipoprotein receptor): acts upstream of or within, ISO | involved in, IEP PMID:20028367; IBA; IEA; ISO
- Abca5 (ATP binding cassette subfamily A member 5): involved in, ISS; IEA; ISO
- Hmgcr (3-hydroxy-3-methylglutaryl-CoA reductase): involved in, IEP PMID:23117815
- Npc1l1 (NPC1 like intracellular cholesterol transporter 1): acts upstream of or within, ISO | involved in, IBA
- Furin (furin (paired basic amino acid cleaving enzyme)): acts upstream of, ISO
- Ldlrap1 (low density lipoprotein receptor adaptor protein 1): acts upstream of or within, ISO | involved in, ISO
- Lamtor1 (late endosomal/lysosomal adaptor, MAPK and MTOR activator 1): involved in, IEA; ISS; ISO
- Abcg5 (ATP binding cassette subfamily G member 5): involved in, IEP PMID:23117815; ISS; IBA; IEA; 1 more

Genes annotated directly: involved in, ISS; ISO (7):
- Abca2 (ATP binding cassette subfamily A member 2)
- Abcb11 (ATP binding cassette subfamily B member 11)
- Fgfr4 (fibroblast growth factor receptor 4)
- Nr1d1 (nuclear receptor subfamily 1, group D, member 1)
- Tmem97 (transmembrane protein 97)
- Tsku (tsukushi, small leucine rich proteoglycan)
- Xbp1 (X-box binding protein 1)

Genes annotated directly: involved in, IEA; ISO (12):
- Abca1 (ATP binding cassette subfamily A member 1)
- Apoa4 (apolipoprotein A4)
- Dgat2 (diacylglycerol O-acyltransferase 2)
- Ehd1 (EH-domain containing 1)
- Fabp3 (fatty acid binding protein 3)
- Gphra (golgi pH regulator A)
- Hsdl2 (hydroxysteroid dehydrogenase like 2)
- Lcat (lecithin cholesterol acyltransferase)
- Lrp5 (LDL receptor related protein 5)
- Med13 (mediator complex subunit 13)
- Mylip (myosin regulatory light chain interacting protein)
- Npc2 (NPC intracellular cholesterol transporter 2)

Genes annotated directly: involved in, ISO (31):
Osbpl1a, Lima1, Abcg1, Sirt1, Scarb1, Mir19b1, Pla2g10, Apoa1, Mir132, Mir182, Rab7a, Mir19b2, Mir185, Insig1, Acox1, Hdac9, Gpihbp1, Il18, Rora, Mir148a, Apoa5, Ces1d, Hnf4a, Plpp6, Raly,
Vapa, Dctn1, Rilp, Gramd1b, Mir144, Mir27b

Genes annotated directly: involved in, ISS; IBA; ISO (4):
Abcg4, Nr1h3, Nr1h2, Ttc39b

Genes annotated directly: acts upstream of or within, ISO (25):
- Alms1 (ALMS1, centrosome and basal body associated protein)
- Ampd2 (adenosine monophosphate deaminase 2)
- Cav1 (caveolin 1)
- Cav3 (caveolin 3)
- Commd1 (copper metabolism domain containing 1)
- Commd9 (COMM domain containing 9)
- Errfi1 (ERBB receptor feedback inhibitor 1)
- Fabp1 (fatty acid binding protein 1)
- Fabp4 (fatty acid binding protein 4)
- G6pc1 (glucose-6-phosphatase catalytic subunit 1)
- Gpr180 (G protein-coupled receptor 180)
- Gpr39 (G protein-coupled receptor 39)
- Hpn (hepsin)
- Malrd1 (MAM and LDL receptor class A domain containing 1)
- Mia2 (MIA SH3 domain ER export factor 2)
- Mir33 (microRNA 33)
- Ncor1 (nuclear receptor co-repressor 1)
- Negr1 (neuronal growth regulator 1)
- Nfe2l1 (NFE2 like bZIP transcription factor 1)
- Nr5a2 (nuclear receptor subfamily 5, group A, member 2)
- Nus1 (NUS1 dehydrodolichyl diphosphate synthase subunit)
- Pex2 (peroxisomal biogenesis factor 2)
- Plscr3 (phospholipid scramblase 3)
- Sec24a (SEC24 homolog A, COPII component)
- Srebf2 (sterol regulatory element binding transcription factor 2)

Genes annotated directly: involved in, IBA (6):
- Pnlip (pancreatic lipase)
- Ttc39d (tetratricopeptide repeat domain 39D)
- Cyp7b1 (cytochrome P450 family 7 subfamily B member 1)
- Nr1h5 (nuclear receptor subfamily 1, group H, member 5)
- Pnliprp2 (pancreatic lipase related protein 2)
- Pnliprp1 (pancreatic lipase-related protein 1)

Shown not to apply (1):
- Nr1d1 : involved in, ISO
